Organism: Homo sapiens
Source: miEAA, miRWalk GO mature

microRNAs (10):
- hsa-let-7b-5p
- hsa-miR-122-5p
- hsa-miR-124-3p
- hsa-miR-1245a
- hsa-miR-128-3p
- hsa-miR-146a-5p
- hsa-miR-192-5p
- hsa-miR-215-5p
- hsa-miR-26b-5p
- hsa-miR-335-5p

microRNA set: GO0007141 male meiosis i
